Set: PMC8390679-41467 2021 25186 MOESM5 ESM.xlsx-SOX2-Unnamed 6 SOX2
Species: Homo sapiens
Database: Enrichr library Rummagene transcription factors
Study: PMC8390679
Set type: gene sets mined from supplementary tables of open-access papers
Resource: https://rummagene.com/

Genes (38):
- CADM3 (cell adhesion molecule 3)
- ELOVL7 (ELOVL fatty acid elongase 7)
- ERCC6L2 (ERCC excision repair 6 like 2)
- FBXO34 (F-box protein 34)
- FERMT1 (FERM domain containing kindlin 1)
- FGFR4 (fibroblast growth factor receptor 4)
- GDAP1 (ganglioside induced differentiation associated protein 1)
- HK2 (hexokinase 2)
- HNRNPH2 (heterogeneous nuclear ribonucleoprotein H2)
- ITGA6 (integrin subunit alpha 6)
- LRFN3 (leucine rich repeat and fibronectin type III domain containing 3)
- LRRN1 (leucine rich repeat neuronal 1)
- MAP2 (microtubule associated protein 2)
- MB21D2 (Mab-21 domain containing 2)
- MEIG1 (meiosis/spermiogenesis associated 1)
- MSANTD4 (Myb/SANT DNA binding domain containing 4 with coiled-coils)
- NPTX2 (neuronal pentraxin 2)
- PCSK1N (proprotein convertase subtilisin/kexin type 1 inhibitor)
- PDZD4 (PDZ domain containing 4)
- PPP1R9A (protein phosphatase 1 regulatory subunit 9A)
- PTN (pleiotrophin)
- PTPRS (protein tyrosine phosphatase receptor type S)
- RASGRP2 (RAS guanyl releasing protein 2)
- SERINC2 (serine incorporator 2)
- SFRP2 (secreted frizzled related protein 2)
- SGK1 (serum/glucocorticoid regulated kinase 1)
- SLC44A1 (solute carrier family 44 member 1)
- SLCO4A1 (solute carrier organic anion transporter family member 4A1)
- SLTM (SAFB like transcription modulator)
- SMIM20 (small integral membrane protein 20)
- SNX11 (sorting nexin 11)
- SOX11 (SRY-box transcription factor 11)
- STK38L (serine/threonine kinase 38 like)
- TBC1D16 (TBC1 domain family member 16)
- TRIB2 (tribbles pseudokinase 2)
- TTYH1 (tweety family member 1)
- UBD (ubiquitin like modifier D)
- ZNHIT6 (zinc finger HIT-type containing 6)
